Organism: Bos taurus
Source: Gene Ontology annotations
Aspect: biological process
Evidence codes: IEA electronic annotation

Genes annotated directly (1):
- MESP1 (mesoderm posterior bHLH transcription factor 1): involved in, IEA

GO term: positive regulation of hepatocyte differentiation
Any process that activates or increases the rate or extent of hepatocyte differentiation.
Identifier: GO:0070368
Synonyms: positive regulation of liver cell differentiation; up regulation of hepatocyte differentiation; up-regulation of hepatocyte differentiation; upregulation of hepatocyte differentiation
Parent terms: is a positive regulation of epithelial cell differentiation; is a positive regulation of multicellular organismal process; is a regulation of hepatocyte differentiation
Regulates: positively regulates hepatocyte differentiation
